# ABCG1

Organism: Homo sapiens
Source: Harmonizome dataset Pathway Commons Protein-Protein Interactions
Set type: interacting protein
Association: protein-protein associations from low-throughput or high-throughput protein-protein interaction data
Measurement: association by data aggregation

ATP-binding cassette, sub-family G (WHITE), member 1. The protein encoded by this gene is a member of the superfamily of ATP-binding cassette (ABC) transporters. ABC proteins transport various molecules across extra- and intra-cellular membranes. ABC genes are divided into seven distinct subfamilies (ABC1, MDR/TAP, MRP, ALD, OABP, GCN20, White). This protein is a member of the White subfamily. It is involved in macrophage cholesterol and phospholipids transport, and may regulate cellular lipid homeostasis in other cell types. Six alternative splice variants have been identified. [provided by RefSeq, Jul 2008] (NCBI Entrez Gene Database, 9619)

Genes (8):
- UBC (ubiquitin C)
- MAX (MYC associated transcriptional regulator X)
- ELAVL1 (ELAV like RNA binding protein 1)
- HNF4A (hepatocyte nuclear factor 4 alpha)
- ABCG5 (ATP binding cassette subfamily G member 5)
- ABCG4 (ATP binding cassette subfamily G member 4)
- APOA1 (apolipoprotein A1)
- TAF1 (TATA-box binding protein associated factor 1)

Link: http://www.ncbi.nlm.nih.gov/gene/9619
